microRNA set: GO0002674 negative regulation of acute inflammatory response
Species: Homo sapiens
Database: miEAA, miRWalk GO mature

microRNAs (15):
- hsa-miR-1-3p
- hsa-miR-130a-3p
- hsa-miR-130b-3p
- hsa-miR-133a-3p
- hsa-miR-138-5p
- hsa-miR-192-5p
- hsa-miR-196a-5p
- hsa-miR-20b-5p
- hsa-miR-215-5p
- hsa-miR-26b-5p
- hsa-miR-27b-3p
- hsa-miR-30a-5p
- hsa-miR-335-5p
- hsa-miR-513a-3p
- hsa-miR-92a-3p
